Relations of Homo sapiens BHMT2 in curated interaction databases, through Pathway Commons

BHMT2 interacts with APP (BioGRID) [PMID 21832049]; BHMT (IntAct/BioGRID) [PMID 26186194, 28514442, 33961781]; BIRC7 (BioGRID) [PMID 33961781]; CUL4A (BioGRID) [PMID 32235678]; GAPDHS (BioGRID) [PMID 33961781]; INPPL1 (IntAct/BioGRID) [PMID 26186194, 28514442, 33961781]; TBCE (IntAct/BioGRID) [PMID 26186194, 28514442, 33961781].